Organism: Homo sapiens
Source: Harmonizome dataset Kinase Library Serine Threonine Kinome Atlas
Set type: kinase
Association: substrate-kinase associations from high-thorughput phosphoproteomics data
Measurement: protein phosphorylation by PSPA

Genes (100):
BEGAIN, PDE3B, ARHGEF12, SCAF1, PLXNB1, ARHGAP11A, KMT2B, KMT2A, ARHGAP39, NCOR1, IER2, PDE3A, TRA2B, TRA2A, RASSF1, UBE2O, LEMD2, LARP1, BRCA1, KIF23, EHBP1L1, HEXD, CD74, CTDP1, EPS8L1,
PLIN5, PLPP7, CCDC120, TCF20, ATP2B1, SASH3, SASH1, RECQL4, ZNF687, RASD2, ZNF609, FLJ22184, DMXL1, DEPDC5, SIK2, CTR9, SACK1G, AKAP12, TRPS1, MVD, SRSF2, PHRF1, ATR, RBM34, CTDSPL2,
LYAR, AFAP1L1, ANKRD33B, MIDEAS, SLC6A15, PRKD1, PRKD3, RARA, SUPT16H, SALL3, CNOT12, ATRX, LIMCH1, LYL1, SBSPON, GPATCH2, FKBP15, DDA1, MLXIPL, USP35, HNRNPL, ILDR1, DSP, KCNN2, FHIP1B,
IRAG2, CEP170, DISP2, PYGB, PYGM, EI24, BOD1L1, TWIST1, SETD2, CCDC80, TOP2A, KANK1, STK11IP, PIANP, GPR15, FLNA, EPB41L4A, RARG, PREX1, BRD2, MPIG6B, ATOSB, SRRM2, PHC3, PRDM2

Set: P90RSK
ribosomal protein S6 kinase, 90kDa, polypeptide 1. This gene encodes a member of the RSK (ribosomal S6 kinase) family of serine/threonine kinases. This kinase contains 2 nonidentical kinase catalytic domains and phosphorylates various substrates, including members of the mitogen-activated kinase (MAPK) signalling pathway. The activity of this protein has been implicated in controlling cell growth and differentiation. Alternate transcriptional splice variants, encoding different isoforms, have been characterized. [provided by RefSeq, Jul 2008] (NCBI Entrez Gene Database, 6195)
